Organism: Homo sapiens
Source: Enrichr library Rummagene transcription factors
Set type: gene sets mined from supplementary tables of open-access papers
Resource: https://rummagene.com/

Genes (272):
CPNE9, ABCC9, RNFT2, ZSCAN5B, HAPLN2, ZNRF4, TMEM81, ASB18, FAM222A, CTSS, LILRB5, MPIG6B, SYT14, RARB, LSMEM1, DNAI1, PRSS36, ALOX5AP, LILRA3, FAM107A, TIAM1, UCN3, EPHA1, CNIH3, RAMP3,
CPEB1, MYBPC1, PCDH11Y, HOXD1, RPS6KL1, PPP1R36, MUC21, LMAN1L, ICOSLG, KCNQ3, GALNT18, OTOP2, MEOX1, KRT84, JPH1, CALY, CFAP184, CSF2, GLYAT, KCNMB4, CYP4F22, CEACAM21, ODAPH, CHRNA4, TNFRSF9,
PILRB, APOA5, ERICH5, APC2, DAPK2, FHDC1, RAB25, SLC52A1, TNF, RNF144A, RHD, CCDC17, RIMS2, ART3, FOXQ1, FOLR3, SLC34A1, ANKRD34B, FGFR3, PAX6, PABPN1L, TRIM10, ZNF365, LGALS7, LILRB2,
NSG2, FAM174B, SYT8, CDK5R1, CYS1, PTPN7, SPNS3, TSPAN11, STRA8, PLCXD2, SCT, STIMATE, UPK1B, PCDHB9, HTR1D, CSPG5, ILDR2, GPR151, JAM2, JCAD, PXT1, DIPK2B, TMPRSS2, ZNF628, SP6,
ECSCR, CHRNA3, CCIN, OBP2A, NRN1L, FRMD5, TMC2, NETO1, HSPA1L, BSX, CHRM3, ABCC8, BANK1, HDAC9, SKIDA1, NPFFR2, PTPRR, ADAMTS16, KCNJ4, IL34, SHC4, KRT80, AMZ1, RHCE, SLC45A2,
TLL2, NOG, PWWP3B, ASIC1, ARHGAP9, EPPK1, ADGRB2, PCDH11X, PGLYRP4, CLSTN2, DIRAS1, HLA-DQA2, RTN4R, TENM2, LILRA2, LILRA6, ARL9, DGKB, SIGLECL1, TTC16, IL1B, KRT15, AK8, WFDC3, NFATC2,
PGLYRP2, PKD2L2, FOXL2, ZAR1L, ZG16, ZNF280B, SIGLEC24P, HUNK, LILRB1, SAG, CD300E, BAAT, MYO7B, GNMT, HNF4A, FAM163B, PADI4, ZSCAN5C, HLA-DQA1, DDX43, SLC52A2, FOLR2, ANGPTL7, IDO2, GHRHR,
GPR137C, XDH, COL20A1, GPR37L1, VSIR, TERT, GLIS1, SPINK4, SIGLEC1, GPHA2, LILRA1, TLL1, CREB3L3, PCDHB10, LURAP1, TLR2, PHYHIPL, PLEKHG1, CPNE6, UMODL1, TDRKH, KCNC1, RGR, AQP11, NCKAP5,
FBP2, POLN, ZCCHC18, FERMT3, PDZD2, MTUS2, PCDHA5, LILRA4, MAMSTR, KRTAP20-2, CCDC87, PRSS41, ARHGAP33, RHCG, TNNT3, ZCCHC12, PTCHD1, CSF1R, ZPLD1, DAGLA, PTAFR, KIAA1549L, EPS8L3, INKA1, RP1L1,
LCP1, FYB2, VWA5B2, AP3B2, ARHGEF15, EYA2, UCN2, IKZF2, WNK4, KIF1A, DRC5, CYP4B1, CIDEC, ADPRH, ZSCAN5A, ESAM, TTC9B, LGALS7B, PHOX2B, KCNJ8, GASK1B, OPRM1, LCN10, MEGF10, RFLNA,
MISP, ZSCAN5DP, TMEM132C, PPFIA2, LAT, AZGP1, ODAD2, ACHE, EBI3, ATP1A3, SPATA21, MOBP, SCN5A, SORCS2, KRT33A, GRIN2D, OBP2B, KRT14, RASGRP1, PRRG2, SELPLG, MOG

Gene set: PMC8481886-Table 2.xlsx-A subsets-AF MSC MSC
Study: PMC8481886
